# glycerol transmembrane transporter activity

Organism: Gallus gallus
Source: Gene Ontology annotations
Aspect: molecular function
Evidence codes: IBA biological aspect of ancestor; IEA electronic annotation

Enables the transfer of glycerol from one side of a membrane to the other. Glycerol is 1,2,3-propanetriol, a sweet, hygroscopic, viscous liquid, widely distributed in nature as a constituent of many lipids.

Genes annotated directly (2):
- AQP1 (aquaporin 1): enables, IBA; IEA
- AQP2 (aquaporin 2): enables, IEA

Further genes annotated to more specific terms (4):
- AQP7 (aquaporin 7)
- AQP10 (aquaporin 10)
- AQP3 (aquaporin 3)
- AQP11 (aquaporin 11)

Identifier: GO:0015168
Parent terms: is a carbohydrate transmembrane transporter activity; is a polyol transmembrane transporter activity
Child terms with annotated genes: glycerol channel activity (4)
